Set: Protein folding
Species: Homo sapiens
Database: Harmonizome dataset Reactome Pathways 2014
Description: The process of assisting in the covalent and noncovalent assembly of single chain polypeptides or multisubunit complexes into the correct tertiary structure. (Gene Ontology, GO_0006457)
Link: http://www.reactome.org/PathwayBrowser/#/R-HSA-391251
Set type: pathway

Genes (54):
ACTB, AP3M1, ARFGEF2, ARL2, CCT2, CCT3, CCT4, CCT5, CCT6A, CCT7, CCT8, FBXL3, FBXL5, FBXO4, FBXO6, FBXW10, FBXW2, FBXW4, FBXW5, FBXW7, FBXW9, FKBP9, KIF13A, KIFC3, LONP2,
NOP56, PFDN1, PFDN2, PFDN4, PFDN5, PFDN6, SKIC2, SPHK1, TBCA, TBCB, TBCC, TBCD, TBCE, TCP1, TUBA1A, TUBA1B, TUBA1C, TUBA3C, TUBA4A, TUBB1, TUBB2A, TUBB2B, TUBB3, TUBB4A, TUBB4B,
TUBB6, USP11, VBP1, XRN2
